# Bcl11a

Organism: Mus musculus
Source: miEAA, TransmiR Transcription factors precursor

microRNAs (1):
- mmu-mir-101c
